Organism: Homo sapiens
Source: Harmonizome dataset GWAS Catalog SNP-Phenotype Associations
Set type: phenotype
Association: gene-phenotype associations by manual GWAS curation
Measurement: genetic association by data aggregation from genome-wide association and other genetic association studies

Genes (8):
CBX7, DNAH11, MYNN, TNFRSF13B, ULK4, DTNB, MXI1, ARMC9

Set: Multiple myeloma
A myeloma that is located_in the plasma cells in bone marrow. (Human Disease Ontology, DOID_9538)
Link: https://www.ebi.ac.uk/gwas/search?query=Multiple myeloma
